# Positive Regulation of Cardiac Muscle Cell Proliferation (GO:0060045)

Organism: Homo sapiens
Source: Enrichr library GO Biological Process 2026
Set type: genes annotated to a Gene Ontology biological process
Resource: http://www.geneontology.org/

Genes (15):
- BMP10 (bone morphogenetic protein 10)
- BMPR1A (bone morphogenetic protein receptor type 1A)
- ERBB4 (erb-b2 receptor tyrosine kinase 4)
- FGF2 (fibroblast growth factor 2)
- FGFR2 (fibroblast growth factor receptor 2)
- GLI1 (GLI family zinc finger 1)
- MEF2C (myocyte enhancer factor 2C)
- NOTCH1 (notch receptor 1)
- NRG1 (neuregulin 1)
- PIM1 (Pim-1 proto-oncogene, serine/threonine kinase)
- RBPJ (recombination signal binding protein for immunoglobulin kappa J region)
- TBX2 (T-box transcription factor 2)
- TBX20 (T-box transcription factor 20)
- TGFBR3 (transforming growth factor beta receptor 3)
- ZFPM2 (zinc finger protein, FOG family member 2)
